Gene list: MP:0004726 abnormal nasal capsule morphology
Species: Mus musculus
Database: Enrichr library MGI Mammalian Phenotype 2017
Set type: genes associated with a phenotype

Genes (17):
- Alx1 (ALX homeobox 1)
- Bmp7 (bone morphogenetic protein 7)
- Ccn2 (cellular communication network factor 2)
- Chuk (conserved helix-loop-helix ubiquitous kinase)
- Ctnnb1 (catenin beta 1)
- Dlx5 (distal-less homeobox 5)
- Dlx6 (distal-less homeobox 6)
- Fgfr2 (fibroblast growth factor receptor 2)
- Foxc1 (forkhead box C1)
- Hhat (hedgehog acyltransferase)
- Otx2 (orthodenticle homeobox 2)
- Pax6 (paired box 6)
- Pax7 (paired box 7)
- Pkdcc (protein kinase domain containing, cytoplasmic)
- Ror2 (receptor tyrosine kinase-like orphan receptor 2)
- Satb2 (special AT-rich sequence binding protein 2)
- Tcof1 (treacle ribosome biogenesis factor 1)
